Organism: Candida dubliniensis CD36
Source: Gene Ontology annotations
Aspect: biological process
Evidence codes: IEA electronic annotation

Genes annotated directly: acts upstream of or within, IEA (20):
BUD21 CD36_17060 CD36_17770 CD36_28510 CD36_32380 CD36_34950 CD36_45730 CD36_54510 CSI2 DIM1 FYV5 LAS1 MPP10 RPF1 RPF2 RRP15 SPB1 SSF1 UTP13 UTP18

Further genes annotated to more specific terms (7):
- CD36_29570 (ribosome biosynthesis protein)
- RPS28B (40S ribosomal protein eS28)
- CD36_28330 (ribonuclease P/MRP protein subunit)
- RPP1
- CD36_82830 (RNA-binding protein)
- CD36_19380
- CD36_05400 (60S ribosomal protein uL30)

GO term: rRNA processing
Any process involved in the conversion of a primary ribosomal RNA (rRNA) transcript into one or more mature rRNA molecules.
Identifier: GO:0006364
Parent terms: is a RNA processing; is a rRNA metabolic process; part of ribosome biogenesis
Child terms with annotated genes: rRNA modification (2); maturation of 5.8S rRNA (3); maturation of LSU-rRNA (2); endonucleolytic cleavage of tricistronic rRNA transcript (SSU-rRNA, 5.8S rRNA, LSU-rRNA) (3); maturation of SSU-rRNA (5)
